Disease: non-severe combined immunodeficiency due to polymerase delta deficiency
Species: Homo sapiens
Database: GenCC gene-disease validity submissions
Identifier: MONDO:0800145

Genes (2):
- POLD1 (DNA polymerase delta 1, catalytic subunit): limited (autosomal recessive, ClinGen) PMID:19145245 PMID:31449058
- POLD2 (DNA polymerase delta 2, accessory subunit): limited (autosomal recessive, ClinGen) PMID:31449058 PMID:36528861; moderate (autosomal recessive, PanelApp Australia) PMID:31449058 PMID:36528861
